Organism: Gallus gallus
Source: Gene Ontology annotations
Aspect: biological process
Evidence codes: IDA direct assay; IEA electronic annotation; ISS sequence or structural similarity

Genes annotated directly (2):
- FGF1 (fibroblast growth factor 1): involved in, ISS
- NELL2 (neural EGFL like 2): involved in, IDA PMID:15183717

Genes annotated directly: involved in, IEA (5):
TGFB2, MDK, NKX3-1, SIRT2, SHH

Further genes annotated to more specific terms (24):
ARF6, CDC14A, CDC14B, CDC42, CDC6, CIT, CSPP1, CUL3, CXCR5, DRD2, ECT2, EXOC7, GIPC1, KIF14, KIF20B, MAP10, NUP62CL, PRKCE, RAB11A, RAB11FIP3, RACGAP1, SPAST, SSTR5, WNK1

GO term: positive regulation of cell division
Any process that activates or increases the frequency, rate or extent of cell division.
Identifier: GO:0051781
Synonyms: up regulation of cell division; up-regulation of cell division; upregulation of cell division
Parent terms: is a positive regulation of cellular process; is a regulation of cell division
Regulates: positively regulates cell division
Child terms with annotated genes: positive regulation of cytokinesis (24)
